mitotic sister chromatid segregation
Rattus norvegicus, Gene Ontology annotations

The cell cycle process in which replicated homologous chromosomes are organized and then physically separated and apportioned to two sets during the mitotic cell cycle. Each replicated chromosome, composed of two sister chromatids, aligns at the cell equator, paired with its homologous partner. One homolog of each morphologic type goes into each of the resulting chromosome sets.

Identifier: GO:0000070
Synonyms: mitotic chromosome segregation
Parent terms: is a sister chromatid segregation; is a mitotic cell cycle process; part of mitotic nuclear division
Child terms with annotated genes: mitotic spindle elongation (6); mitotic chromosome condensation (15); mitotic chromosome movement towards spindle pole (5); mitotic metaphase chromosome alignment (57); mitotic sister chromatid separation (4); mitotic spindle assembly (51)
Aspect: biological process
Evidence codes: IBA biological aspect of ancestor; IEA electronic annotation; ISO sequence orthology; ISS sequence or structural similarity

Genes annotated directly (14):
- Knl1 (kinetochore scaffold 1): involved in, ISO
- Nipbl (NIPBL, cohesin loading factor): involved in, IEA; ISO
- Wapl (WAPL cohesin release factor): involved in, IEA; ISO
- Spag5 (sperm associated antigen 5): involved in, ISO
- Ska3 (spindle and kinetochore associated complex subunit 3): involved in, ISS; IEA; ISO
- Ino80 (INO80 complex ATPase subunit): involved in, IEA; ISO
- Zwint (ZW10 interacting kinetochore protein): involved in, IBA; ISO
- Cenpi (centromere protein I): involved in, IEA; IBA
- Zfp207 (zinc finger protein 207): involved in, ISO
- Espl1 (extra spindle pole bodies like 1, separase): acts upstream of or within, ISO | involved in, IEA; ISO
- Ska1 (spindle and kinetochore associated complex subunit 1): involved in, ISS; IEA; ISO
- Knstrn (kinetochore-localized astrin/SPAG5 binding protein): involved in, ISS; IBA; IEA; ISO
- Nsl1 (NSL1 component of MIS12 kinetochore complex): involved in, IEA
- Zw10 (zw10 kinetochore protein): involved in, ISS; IBA; IEA; ISO

Genes annotated directly: acts upstream of or within, ISO (4):
- Mad2l1 (mitotic arrest deficient 2 like 1)
- Cit (citron rho-interacting serine/threonine kinase)
- Nek2 (NIMA-related kinase 2)
- Nusap1 (nucleolar and spindle associated protein 1)

Genes annotated directly: involved in, ISS; ISO (4):
Ran, Plk1, Ska2, Klhl22

Genes annotated directly: involved in, IBA (4):
Kntc1 Mis12 Tubg1 Tubg2

Further genes annotated to more specific terms (113):
Pam, Map9, Kif4a, Clasp2, Ppp2r1a, Ttk, Chek2, Kif11, Golga2, Kif18b, Rrs1, Bccip, Becn1, Chmp4c, H3f3b, Racgap1, Akap8, Kansl3, Poldip2, Nuf2, Phf13, Kif22, Rangrf, Kif2a, Ncapd3,
Aaas, Wrap73, Aurkb, Dis3l2, Uhrf1, Prc1, Spice1, Nudc, Cltc, Cenpc, Chmp1a, Ncaph2, Ncapg2, Cenpe, Kif23, Nup62, Abraxas2, Chmp3, Chmp6, Katnb1, Kif2c, Cul3, Tpx2, Spdl1, Cep192,
H3f3bl2, Vps4b, H3f3al3, Chmp2b, Chmp1b, Eml4, Rab11a, Eml3, Ankrd53, Smc3, H3f3a, Kifc1, Dctn2, Arhgef10, Mybl2, Kif3b, Ncaph, Khdc3, Chmp2a, Ncapg, Stag2, Cdc23, Stag1, Mzt1, Kif18a,
Cdc20, Ndc80, Chmp7, Smc4, Pinx1, Cdca8, Tex14, Chmp5, Ttn, Prickle1, Pibf1, Champ1, Rhoa, Smc2, Vps4a, Seh1l, Kif14, Lsm14a, Psrc1, Misp, Cdt1, Smc1a, Flna, Ckap2l, Akap8l,
Kpnb1, Ube2m, Kif15, Bod1, Ccdc61, Map10, Kansl1, Abraxas1, Ncapd2, Ccdc66, Ccnb1, Mapre1, Chmp4b
